# sphingomyelin transfer activity

Organism: Sus scrofa
Source: Gene Ontology annotations
Aspect: molecular function
Evidence codes: IEA electronic annotation

Removes a sphingomyelin from the outer leaflet of a donor membrane, transports it through the aqueous phase while protected in a hydrophobic pocket, and brings it to the outer leaflet of an acceptor membrane.

Genes annotated directly (1):
- TMEM63B (transmembrane protein 63B): enables, IEA

Identifier: GO:0140338
Synonyms: sphingomyelin carrier activity
Parent terms: is a phospholipid transfer activity; is a sphingolipid transfer activity
